Organism: Canis lupus familiaris
Source: Gene Ontology annotations
Aspect: molecular function
Evidence codes: IBA biological aspect of ancestor; IEA electronic annotation

Genes annotated directly: enables, IEA; IBA (262):
A0A8I3PQX4, A0A8I3N253, A0A8I3S3I3, A0A8I3PTD7, LOC119868317, LOC119876347, A0A8I3PI52, A0A8I3NM91, LOC111095093, LOC106557682, A0A8I3MPT3, A0A8I3PBF2, LOC100856351, A0A8I3NSI9, A0A8I3P7V1, RPS15A, A0A8I3MQ91, LOC102156556, MRPL11, MRPL3, A0A8I3MWI7, A0A8I3MSV8, LOC106558887, A0A8I3N3Q2, UBA52,
MRPL13, A0A8I3NEV9, LOC102157323, RPS18, MRPS5, RPL10, LOC106557693, A0A8I3P6U7, A0A8I3MYT3, A0A8I3NAJ4, A0A8I3Q5J9, LOC106559080, LOC119873878, A0A8I3MFN0, RPL36AL, A0A8I3NXS2, A0A8I3Q8U4, A0A8I3PC64, A0A8I3PHK6, A0A8I3NBC5, A0A8I3NYQ5, A0A8I3MVA1, A0A8I3PMH9, LOC119872019, LOC100687166,
RPL36, RPS4X, A0A8I3MF17, A0A8I3PFZ3, A0A8I3MY50, LOC111096978, A0A8I3MYX0, LOC119868360, MRPL46, LOC106558139, A0A8I3Q2V8, RPL30, LOC100683928, MRPL2, LOC119879425, MRPL32, A0A8I3Q654, A0A8I3N4X8, RPL8, A0A8I3N0R0, RPL14, RPL22, A0A8I3P0W3, A0A8I3N0W2, MRPS18C,
MRPL47, A0A8I3PFY3, RPS12, A0A8I3Q483, A0A8I3SAH2, A0A8I3PFN8, A0A8I3N6Y5, RPL19, A0A8I3PE87, LOC119866623, A0A8I3S0L7, LOC119864693, A0A8I3N1E2, RPL13A, LOC102153530, MRPS18A, RPS3, MRPS25, LOC119868876, LOC119865614, A0A8I3NNW4, A0A8I3QM43, A0A8I3MQA9, RPSA, MRPL22,
RPL15, A0A8I3RZN9, RPL10L, A0A8I3P308, A0A8I3N3R7, LOC119871403, A0A8I3NGL6, A0A8I3S5Y0, MRPS2, LOC102154781, MRPL4, MRPS12, A0A8I3PTW2, MRPL28, LOC607191, RPL18A, RPL3, RPS11, LOC106560013, A0A8I3NRG8, MRPS14, A0A8I3PM43, RPS2, A0A8I3NDK1, RPL38,
A0A8I3Q8U8, LOC119869157, LOC100686364, MRPL43, A0A8I3ML69, LOC119865194, LOC100856299, LOC119876411, LOC119864483, LOC119877482, A0A8I3Q6C9, LOC106559922, A0A8I3NTA3, LOC106557657, LOC106559504, RPS9, A0A8I3RWN5, A0A8I3PEN2, A0A8I3Q5J8, LOC106559613, A0A8I3QVP2, RPL12, A0A8I3MCP6, A0A8I3S4B1, A0A8I3S1K4,
A0A8I3RX87, LOC607844, A0A8I3P848, RPL24, A0A8I3P1A7, LOC106557880, MRPS11, MRPL30, LOC106558923, MRPL24, A0A8I3Q1L2, A0A8I3PJX7, A0A8I3N5V6, MRPS35, A0A8I3MTZ2, A0A8I3RTS4, LOC106558632, A0A8I3MY99, MRPL20, A0A8I3SCD0, RPL9, A0A8I3Q7M1, A0A8I3NG76, RPS28, A0A8I3S6U7,
RPL18, MRPL15, LOC610388, LOC106558419, LOC102155800, LOC111096443, A0A8I3MIL1, A0A8I3PKS1, A0A8I3PFW4, RPL4, A0A8I3S6U6, LOC100685685, LOC100685290, A0A8I3NSS3, MRPL51, LOC490332, A0A8I3NJK5, A0A8I3NR01, A0A8I3NJT5, LOC106558335, RPS21, LOC106559752, LOC106559170, LOC119877541, A0A8I3QWC8,
A0A8I3NKF2, A0A8I3PY96, A0A8I3NWX5, LOC106558045, A0A8I3Q703, A0A8I3NLH1, MRPL55, RPL23, RPL27, LOC100684485, MRPL19, RPS14, A0A8I3P0Q5, RPS16, A0A8I3S3N1, A0A8I3PES0, LOC106559787, A0A8I3PCR9, A0A8I3MP22, MRPS34, A0A8I3P4S0, LOC119876965, A0A8I3P7D0, A0A8I3MME4, MRPS9,
LOC608703, LOC608750, LOC106559163, LOC119870509, LOC119867317, MRPL41, LOC100856611, RPS27A, A0A8I3RQY9, A0A8I3PHW2, RPL35, A0A8I3NNK8, RPS27, A0A8I3N0Y6, LOC100856765, RPS3A, A0A8I3Q4U6, A0A8I3PGP8, MRPL12, LOC100687687, LOC106559461, RPS19, A0A8I3QZK3, A0A8I3RZX6, A0A8I3S5D6,
LOC100855683, A0A8I3PNK6, MRPL9, RPS13, LOC102157274, RPL13, A0A8I3PTV2, A0A8I3S3E7, LOC608162, A0A8I3N464, RPL34, A0A8I3MSN1

Genes annotated directly: enables, IEA (127):
- MRPS18B (mitochondrial ribosomal protein S18B)
- RPL10A (ribosomal protein L10a)
- RPS27L (ribosomal protein S27 like)
- A0A8I3MH53
- RPL7A (ribosomal protein L7a)
- LOC119874872 (5S ribosomal RNA)
- MRPL49 (mitochondrial ribosomal protein L49)
- MRPS23 (mitochondrial ribosomal protein S23)
- A0A8I3NXQ9
- RPL32 (ribosomal protein L32)
- RPS8 (ribosomal protein S8)
- RPS26 (ribosomal protein S26)
- A0A8I3NV43
- A0A8I3P526
- LOC119874064 (5S ribosomal RNA)
- GADD45GIP1 (GADD45G interacting protein 1)
- MRPL16 (mitochondrial ribosomal protein L16)
- RSL24D1 (ribosomal L24 domain containing 1)
- A0A8I3MHP2
- A0A8I3MKB4
- A0A8I3N5L8
- A0A8I3S048
- LOC119877775 (28S ribosomal RNA)
- RPS5 (ribosomal protein S5)
- A0A8I3RQR8
- MRPS30 (mitochondrial ribosomal protein S30)
- MRPL36 (mitochondrial ribosomal protein L36)
- A0A8I3NNL0
- A0A8I3MJP9
- A0A8I3N7W1
- A0A8I3MIG3
- A0A8I3N9B2
- A0A8I3RST2
- RPL28 (ribosomal protein L28)
- MRPS31 (mitochondrial ribosomal protein S31)
- LOC119871743 (5S ribosomal RNA)
- A0A8I3Q541
- A0A8I3P022
- LOC119866007 (5S ribosomal RNA)
- A0A8I3MZ02
- LOC119864697 (60S ribosomal protein L18a)
- RPS29 (ribosomal protein S29)
- MRPL18 (mitochondrial ribosomal protein L18)
- A0A8I3N5A6
- RPL35A (ribosomal protein L35a)
- A0A8I3QML4
- A0A8I3MZI0
- A0A8I3MHR3
- A0A8I3NL12
- A0A8I3Q150
- A0A8I3PR71
- LOC119874321 (5S ribosomal RNA)
- RPLP1 (ribosomal protein lateral stalk subunit P1)
- MRPL14 (mitochondrial ribosomal protein L14)
- A0A8I3Q9A1
- A0A8I3MIK7
- LOC119869419 (5S ribosomal RNA)
- LOC119881401 (40S ribosomal protein S24-like)
- RPL37A (ribosomal protein L37a)
- LOC119869840 (5S ribosomal RNA)
- CHST2 (carbohydrate sulfotransferase 2)
- A0A8I3P5J5
- A0A8I3MXD5
- MRPL27 (mitochondrial ribosomal protein L27)
- A0A8I3S0L3
- A0A8I3RPR6
- A0A8I3PC01
- RPL22L1 (ribosomal protein L22 like 1)
- Canis lupus familiaris (dog) 5S ribosomal RNA (ENSCAFG00845001776.1)
- A0A8I3S195
- MRPL37 (mitochondrial ribosomal protein L37)
- MRPL35 (mitochondrial ribosomal protein L35)
- LOC102154393 (60S ribosomal protein L37a-like)
- A0A8I3PAX7
- A0A8I3PD77
- A0A8I3S8X1
- A0A8I3NMC4
- LOC119880471 (60S ribosomal protein L32-like)
- LOC119877776 (28S ribosomal RNA)
- RPLP2 (ribosomal protein lateral stalk subunit P2)
- LOC102155220 (39S ribosomal protein L33, mitochondrial-like)
- A0A8I3MKY1
- A0A8I3Q534
- A0A8I3NIU5
- RPS24 (ribosomal protein S24)
- LOC106559872 (40S ribosomal protein S6-like)
- A0A8I3PVU6
- A0A8I3NVL4
- LOC119874890 (5S ribosomal RNA)
- LOC119865991 (5S ribosomal RNA)
- LOC100855547 (ubiquitin-like protein FUBI)
- FAU (FAU ubiquitin like and ribosomal protein S30 fusion)
- A0A8I3MTG8
- RPS17 (ribosomal protein S17)
- LOC119870533 (5S ribosomal RNA)
- RPS7 (ribosomal protein S7)
- A0A8I3P0I0
- RPS6 (ribosomal protein S6)
- RPS15 (ribosomal protein S15)
- A0A8I3RZY1
- A0A8I3MLF5
- A0A8I3PIQ0
- A0A8I3Q202
- LOC608772 (40S ribosomal protein S6-like)
- LOC119881433 (40S ribosomal protein S3a)
- A0A8I3NKI2
- A0A8I3PP26
- MRPS15 (mitochondrial ribosomal protein S15)
- LOC119866777 (5S ribosomal RNA)
- RPS23 (ribosomal protein S23)
- A0A8I3NL41
- LOC106557771 (60S ribosomal protein L32-like)
- LOC479087 (60S ribosomal protein L32-like)
- LOC119877774 (18S ribosomal RNA)
- MRPS17L (mitochondrial ribosomal protein S17 like)
- MRPL52 (mitochondrial ribosomal protein L52)
- RPL3L (ribosomal protein L3 like)
- A0A8I3PAB7
- LSU_rRNA_eukarya
- LOC119867865 (5S ribosomal RNA)
- RPS20 (ribosomal protein S20)
- A0A8I3MFX5
- MRPL1 (mitochondrial ribosomal protein L1)
- MRPS21 (mitochondrial ribosomal protein S21)
- LOC488146 (40S ribosomal protein S6-like)
- MRPL23 (mitochondrial ribosomal protein L23)
- LOC106559663 (60S ribosomal protein L37a-like)

Genes annotated directly: enables, IBA (16):
LOC100686592 MRPS7 A0A8I3RRS8 LOC100682801 RPL29 ISG15 A0A8I3NPP5 A0A8I3S5U4 UBB LOC100685053 A0A8I3QER7 MRPL10 UBC MRPL48 A0A8I3P446 A0A8I3NUE4

Genes annotated directly: enables, IBA; IEA (30):
A0A8I3NKT5, A0A8I3NM65, A0A8I3NPC2, A0A8I3NVU5, A0A8I3NXC5, A0A8I3P7N2, A0A8I3P934, A0A8I3PC62, A0A8I3PF44, A0A8I3PHB8, A0A8I3PIG4, A0A8I3PLT9, A0A8I3PMC8, A0A8I3PX95, A0A8I3PZL8, A0A8I3QX28, DAP3, LOC100686620, LOC119868860, METTL17, MRPL54, MRPL57, MRPS22, MRPS28, RPL7,
RPL7L1, RPLP0, RPS10, RPS25, SRBD1

Complexes and other annotated entities (31):
- familiaris (dog) rRNA (ENSCAFG00030022693.1): enables, IEA
- familiaris (dog) rRNA (ENSCAFG00030022701.1): enables, IEA
- 18S Ribosomal RNA from Canis lupus familiaris (PDB 4V5Z, chain AA): enables, IEA
- familiaris (dog) rRNA (ENSCAFG00030012598.1): enables, IEA
- familiaris (dog) rRNA (ENSCAFG00030012577.1): enables, IEA
- familiaris (dog) rRNA (ENSCAFG00030014292.1): enables, IEA
- 28S ribosomal RNA from Canis lupus familiaris (PDB 4V5Z, chain B0): enables, IEA
- familiaris (dog) lncRNA (ENSCAFG00040004295.1): enables, IEA
- familiaris (dog) rRNA (ENSCAFG00030022721.1): enables, IEA
- familiaris (dog) 5S ribosomal RNA (ENSCAFG00040007337.1): enables, IEA
- familiaris (dog) lncRNA (ENSCAFG00000053190.1): enables, IEA
- familiaris (dog) lncRNA (ENSCAFG00000058726.1): enables, IEA
- 5S ribosomal RNA from Canis lupus familiaris (PDB 4V5Z, chain BY): enables, IEA
- familiaris (dog) rRNA (ENSCAFG00030022738.1): enables, IEA
- familiaris (dog) 16S rRNA: enables, IEA
- familiaris (dog) lncRNA (ENSCAFG00000057518.1): enables, IEA
- familiaris (dog) 12S ribosomal RNA: enables, IEA
- familiaris (dog) lncRNA (ENSCAFG00845030693.1): enables, IEA
- familiaris (dog) 5S ribosomal RNA (ENSCAFG00040004272.1): enables, IEA
- familiaris (dog) partial large subunit ribosomal RNA: enables, IEA
- familiaris (dog) rRNA (ENSCAFG00030001523.1): enables, IEA
- familiaris (dog) 5S ribosomal RNA (ENSCAFG00030005069.1): enables, IEA
- familiaris (dog) 16S ribosomal RNA: enables, IEA
- familiaris (dog) partial 12S ribosomal RNA: enables, IEA
- familiaris (dog) l-rRNA: enables, IEA
- 5.8S ribosomal RNA from Canis lupus familiaris (PDB 4V5Z, chain B1): enables, IEA
- familiaris (dog) partial 16S ribosomal RNA: enables, IEA
- familiaris (dog) rRNA (ENSCAFG00030007493.1): enables, IEA
- familiaris (dog) lncRNA (ENSCAFG00845009351.1): enables, IEA
- familiaris (dog) rRNA (ENSCAFG00030022714.1): enables, IEA
- familiaris (dog) lncRNA (ENSCAFG00040000045.1): enables, IEA

GO term: structural constituent of ribosome
The action of a molecule that contributes to the structural integrity of the ribosome.
Identifier: GO:0003735
Parent terms: is a structural molecule activity
